# anaplastic oligodendroglioma

Organism: Rattus norvegicus
Source: Rat Genome Database disease ontology annotations
Evidence codes: ISO sequence orthology

An oligodendroglioma that is characterized by focal or diffuse malignant morphologic features (prominent nuclear pleomorphism, mitoses, and increased cellularity).

Genes annotated directly (1):
- Cic (capicua transcriptional repressor): ISO from ClinVar PMID:21817013

Identifier: DOID:7154
Synonyms: anaplastic oligodendrogliomas
Parent terms: is a oligodendroglioma
